microRNA set: cis-stilbene-oxide hydrolase activity (GO:0033961)
Species: Homo sapiens
Database: miEAA, GO Annotations indirect mature

microRNAs (2):
- hsa-miR-193b-3p
- hsa-miR-26b-5p
